# PMC7488531-13287 2020 1914 MOESM10 ESM.xlsx-HNF4A Regulated DEGs 750-Unnamed 1 HNF4A

Organism: Homo sapiens
Source: Enrichr library Rummagene transcription factors
Set type: gene sets mined from supplementary tables of open-access papers
Resource: https://rummagene.com/

Genes (752):
KATNBL1, SERPINA10, TCEAL5, CCNG1, GTF2I, TIMP3, NUDT6, SRPRA, ADH1C, PSG6, CPT1B, ABCA6, C2, WNT11, TFR2, BTN2A1, KPNB1, SLC43A1, EGR1, AGXT2, RAB30, ACCS, INHBE, UCHL5, FBXL7,
PAN2, CD46, ZNF146, FOXA1, RBP2, ASGR1, SYTL4, LPGAT1, VTN, C1S, RIOK1, HIF1A, SEMA3C, UGT2B15, SLC5A3, ABCB11, PNPO, MRPL57, HOXC8, DHRS4, CEACAM5, SLC35D1, AHSG, NDFIP1, KRT8,
CHI3L1, HGD, SAA1, HPN, APOA4, MRPS11, SCP2, TPP2, MAOA, SLC17A2, S100A9, SYNPO, GAB1, NR1I3, CEP19, BMP7, TSG101, SUMO2, RABGEF1, DZANK1, MTMR2, PDSS2, RBL2, PANK1, PODXL,
PATJ, MDFI, CPED1, CCDC47, MTF2, SOX9, NUAK2, STK24, RAB1C, DTX3L, QRSL1, GPLD1, MSRB1, CYP2C19, APOB, PDCD4, TIMM23, APOC1, MTHFD1, ZSCAN18, ALDH1L1, NPNT, AXIN2, NCBP2, ACAD8,
FH, JRKL, RNASE4, CCNG2, SOD1, POLR3F, PLA2G4A, CYP2J2, SLC27A2, BLZF1, CREBL2, CLDND1, BMI1, NLN, BDH1, E2F5, AGA, RPL31, ADH1A, SLC17A5, ROBO3, USP46, ZNF277, DCK, TTC38,
NRAS, PLG, UGT2B28, BCL6, SNX5, SOAT2, MSX2, PRKAB1, ZNF189, HNRNPCL2, TMEM87A, BACE1, PSG7, RAB1B, ASGR2, ACAT1, ADCY7, SUPT3H, CCNB1, SLC2A2, HMGB1, TEX10, FTH1, CALML4, PEG10,
SERPINA1, ACO1, GOLIM4, RPS6KC1, PPP1R3C, RORA, EHD3, FAHD2B, ITGA6, CHMP1B, GPT, HSPA8, BLVRB, FMO1, FOXRED1, ACTA2, APOH, AMBP, RO60, CBX5, CRP, PROM1, SMARCA5, TFRC, ORM1,
HPX, DPH6, TRIM24, CCNA2, ABCB8, TBC1D15, FZD3, PCNP, TMIGD1, NOX4, NCBP2L, ETNPPL, SPATS2L, IGFBP1, SEC11C, LIPC, FHL1, FUT8, DGKD, SSU72, SCARB1, GHITM, AP3M1, PIK3R3, C6,
MLXIPL, TRAIP, ITIH4, TMEM176A, HNF1A, CASP2, NUAK1, AS3MT, PINK1, CCNE1, SLC26A11, DYNC1LI1, HNRNPC, RPL18, RASSF5, MTR, ARG2, SLC22A3, ATP7A, GUCY2C, POR, ALDOB, UGT2B11, SERPINB8, AFP,
TMEM176B, PTK2, CAV1, ACMSD, PERP, TRIM23, NR5A2, GPR39, INHBC, CRABP2, COQ8A, DCAF8, PSG1, CTSB, ACSS3, ITGA9, ATP7B, COMMD9, MMUT, HSPA4L, APCS, ABHD10, HNRNPR, APH1A, STX17,
BMP5, HNRNPA0, PPFIBP1, AKR1C4, NTHL1, GYG1, KHDRBS1, CYTH2, ABCC3, PTPN11, ZC2HC1C, SERPINE1, ADSS2, CYP7A1, LCN2, BCCIP, APOC2, KIF1B, CDC23, SPP1, IFITM2, SMC1A, IL15, SSTR1, OPA1,
PNMA1, RASL12, GOT1, CEACAM1, SREBF1, ADRB2, VKORC1, APP, MKRN1, RPS18, CLPB, UGT2B7, PIP5K1A, ITGB3BP, GBE1, STARD10, MTRF1, CYP8B1, COQ6, UBE2N, F13B, PCGF2, SUCLA2, PDE11A, NAA50,
PPARG, GSN, GPR160, RASA1, NR1H4, SCD, CWC25, MAP3K3, PTPN12, FMO3, F11R, TAPBPL, SEL1L, F12, PPP6C, HNRNPCL4, AQP9, MT1X, PIGS, PI4KB, PRCP, NTF4, PPME1, KIF22, PRDM5,
SHBG, IFI30, SLC38A1, TNFSF13, MOV10, NEK7, MRPL34, PRPS1, ALDH2, CHP1, CDC50A, DCAF11, HPS5, CYLD, EWSR1, SKP2, NFE2L3, ITGAL, CLTA, PFN2, DUSP16, SLC25A18, PFKFB4, FABP1, POLD4,
GADD45B, ATP6V1F, TXNRD1, PTPN13, COMMD3-BMI1, TSPAN14, RARA, MOCOS, RORC, GSS, N4BP2L2, STOM, PRKCZ, NAMPT, CYP2B6, ASAH1, CPB2, GYS2, GADD45G, MIS18BP1, PPP1R3D, CAP1, TDO2, PSAT1, ACBD6,
IFITM3, GINS2, TIMM23B, RAB18, IVNS1ABP, PSAP, PDK4, ADH1B, SGCE, STAM2, MGST1, FZD1, PAFAH2, MT2A, ABCG8, MID1, CEACAM7, FGA, RNF152, BTN2A3P, TMEM216, PHPT1, HNF4A, TUBE1, IGF1R,
DNAJC28, AJUBA, ASCL1, BCS1L, CDHR2, ORM2, PSMD10, OAS3, GNS, PGM3, BNC1, MFSD1, PKM, HNRNPCL1, CD1D, TRPC4AP, FKBP10, NCAPD2, UGT1A6, CPT1A, EPCAM, F11, ABCC6, CYP2C18, RAB11A,
HADHA, APOM, INVS, NR0B2, ACAA2, HSD17B4, TMF1, ISOC2, LDB1, SNAPC1, RFC3, ENC1, BTRC, SLC31A1, SMDT1, CTNNB1, LTA4H, OSMR, TMEM53, CUX2, TDP2, AKR1C3, SHFL, CYP51A1, PTGDS,
PDE4DIP, TMEM87B, PSG4, STRAP, G6PC1, PZP, CYP3A5, SLC26A1, KNG1, FXYD6, NDRG1, LBP, FXYD7, BTN2A2, TMEM43, YKT6, SNAI2, CYP1A1, RBKS, CEBPD, XPR1, JUN, PEX13, MCCC1, GPX7,
AKR1C2, TNC, MSRB2, COX7A2L, PARP9, CIDEC, HADHB, CYP2C9, RPS6, DNAJC17, GPALPP1, ALKBH7, SRSF3, AQP1, CDCA5, PPARGC1A, NR1I2, KDM8, HIF1AN, SHISA5, PRDM1, EPPK1, PALMD, PPFIBP2, CP,
POU5F1B, F9, BST1, CYP1B1, PCNA, MRPL24, NR2F2, IER5, FDPS, FURIN, A1CF, PPP1R12B, CTSZ, GSK3B, MTERF1, OSBP, CLDN1, ACLY, SLC37A4, TAT, CDK2AP2, AGPAT1, SPAST, AMACR, ETFDH,
SNX3, CDK2, HEXA, TYMS, HSD11B1, LARP4, EPM2AIP1, SLC39A1, VDAC2, ZBED3, PSG8, PRELID3B, PPP1R11, PRLR, KLF15, RBBP4, TRUB2, CLPX, UCHL1, EPB41L4B, EPHA2, CES2, NONO, FOSL2, G3BP2,
ALDH5A1, TACO1, CCNH, ALDH8A1, ESYT1, SLC38A4, PRMT1, TAF11, DSC2, RAP1GAP, PTPRE, DHRS4L1, SULT2A1, SMARCE1, CRYZL1, IGF1, CYP7B1, LIMS1, CAT, CEBPB, UBE2NL, VMA22, COQ3, DHRS4L2, NFYA,
HSD17B2, FYRD1, FGB, FAHD2A, ARMC8, CPT2, INHBA, ANPEP, ARG1, MAP3K7, ONECUT1, OVOL1, KRT7, GRB14, AHNAK, TMEM140, AGT, ATP6V1H, DCAF13, CDC25A, MTHFS, GAPDH, SLC39A6, FLNA, TMEM128,
TESK2, AIMP1, TCEAL3, NEK4, LAPTM4A, MKRN4P, LEPR, PPARA, CLDN2, GPX2, ADIPOR1, ZRANB2, PSG9, UGT2B17, FETUB, ITIH3, MBL2, F7, DCTN5, HAL, PRELID2, ACSL1, CAMK2D, A1BG, ERCC5,
SAA2, GPR137, LGR5, TMEM33, UGT2B4, HAO2, ARL4C, IFNAR1, HOOK3, PCK1, LGALS3, TRIM55, UGT2B10, CDC42EP2, SIRT2, MRPL2, ANG, RAC1, CRADD, KIF9, NUTF2, CHEK2, RAB33B, DERL1, TUFT1,
EMG1, HPD, H2AC4, ARFIP2, POU5F1, SDC1, NTRK2, ZNHIT6, GPR146, CDC42EP3, MST1, PTK7, WTAP, SDR16C5, SART3, USH1C, USP15, FZD6, ARL1, SLC33A1, HAO1, BAAT, LSM3, ADGRB2, GGCX,
ARPC5, AKR1B1, H2AC8, CYP11A1, EED, NUF2, PLEKHA8P1, EPS8L3, SERPINA3, NDC1, PAK5, SPCS2, BRF2, FXYD6P3, MUC4, CETN3, RABEPK, MDM2, CDK1, MTMR4, RAP2B, ABCG5, SMIM12, SEPSECS, SLC19A3,
DPAGT1, H2BC5, PSG3, NPM1, RXRA, CYP4F3, CEACAM6, PRODH2, PUS3, GMDS, RPL18A, LIPA, PPP4R1, AASS, ALB, MRPS18B, HELQ, DUSP6, PLEKHA8, SGK2, RBM7, SQOR, DNAJC30, CYP2E1, AKR1C1,
MCM8, GCKR, BARD1, IL1RAP, C3, FOXJ3, GAS1, STAU2, ARMC6, ELF3, PON1, DTL, CFL2, THPO, MST1L, HEY1, SYBU, CDKN1A, PLAGL2, DNMT3A, RBAK, BCLAF1, C8G, ACOX1, GLA,
POFUT4, GDF15

Study: PMC7488531
